Disease: food allergy
Species: Rattus norvegicus
Database: Alliance of Genome Resources disease annotations
Description: A hypersensitivity reaction type I disease that is an abnormal response to a food, triggered by the body's immune system.
Identifier: DOID:3044
Synonyms: food allergies; food hypersensitivity
Parent terms: is a gastrointestinal allergy; is a Immediate Hypersensitivity
Child terms with annotated genes: fruit allergy (1); milk allergy (1); egg allergy (1)
Evidence codes: IEA electronic annotation; IMP mutant phenotype

Associated genes (3):
- Flg (filaggrin): implicated via orthology, IEA based on FLG (Hsa)
- Il5 (interleukin 5): marker via orthology, IEA based on IL5 (Hsa)
- Madcam1 (mucosal vascular addressin cell adhesion molecule 1): implicated, IMP PMID:14670821

Further genes annotated to more specific terms (1):
- Il13 (interleukin 13)
